Organism: Mus musculus
Source: Enrichr library MGI Mammalian Phenotype Level 4 2024
Set type: genes associated with a phenotype
Resource: http://www.informatics.jax.org/

Genes (21):
- Foxc1 (forkhead box C1)
- Bmp7 (bone morphogenetic protein 7)
- Rpgrip1l (Rpgrip1-like)
- Fgfrl1 (fibroblast growth factor receptor-like 1)
- Ednra (endothelin receptor type A)
- Tbx1 (T-box 1)
- Pds5b (PDS5 cohesin associated factor B)
- Col2a1 (collagen, type II, alpha 1)
- Dlx5 (distal-less homeobox 5)
- Eya1 (EYA transcriptional coactivator and phosphatase 1)
- Pax9 (paired box 9)
- Edn1 (endothelin 1)
- Runx2 (runt related transcription factor 2)
- Asxl1 (ASXL transcriptional regulator 1)
- Zic3 (zinc finger protein of the cerebellum 3)
- Satb2 (special AT-rich sequence binding protein 2)
- Hoxa2 (homeobox A2)
- Hoxa3 (homeobox A3)
- Rara (retinoic acid receptor, alpha)
- Dlx6 (distal-less homeobox 6)
- Sox9 (SRY (sex determining region Y)-box 9)

Set: Abnormal Hyoid Bone Morphology MP:0003056
